ZNF688 (zinc finger protein 688)
Homo sapiens, ChEA3 tissue library, heart

Content: genes co-expressed with the factor in samples of this tissue

Co-expressed genes (300):
ZC3H12D FOXO1B RPL15P18 DNTTIP1 MTCYBP18 MTATP6P2 LDHAL6CP LGALSL CXCL5 LGI1 DUSP7 WWC3 CUTC PIK3CB DAXX TARDBPP1 RNF144B AQR CUL1 PITPNB TMEM248 KDM4B SELL AKIRIN1 LIMS1
GNA13 NUSAP1 FURIN MCC CCDC93 EIF3CL CTNNAL1 VPS13A MIGA1 SEPTIN5 PPP1R3A IGF2BP1 ZC3H11A PTP4A2 TMEM65 PDLIM1 ARPC2 GNB1 RBM20 TRIB2 IFIT1 RBPMS TFRC ITGB3 FTO
WDR1 DAB2 SLMAP LIN28B TUBB1 HBA2 BCL2L1 BICC1 RPL23A SOD2 NPM1P14 NOTCH2 MANF ZBTB4 CREBRF HRC PRKDC ADCY9 ZNF75A CCNL1 ILF3 RABGGTB AC073135.4 IGHV1OR15-2 OR10Q2P
OR5D3 RP11-641A6.8 RP11-529P9.1 YWHAEP3 CYP4F10P TRMT112P5 OR8A3P RP5-849L7.1 OR4A2P OR9I3P OR10J7P PTGES3P5 OR7H2P STSP1 AC005255.6 RP11-548K12.5 CYP4F23P E2F4P1 RP11-666A8.11 OR8B12 KPLCE RP11-273P3.1 SAA3P LCE1C OR5J2
LCE2B AC006335.6 RP1-72E17.2 OR10J5 OR4B1 VN1R104P OR4C10P CARS1P1 OR2A15P PRYP6 RP11-388E23.3 RP11-472G23.3 DUXAP3 DEFT1P CKS1BP6 OR1D3P OR1D5 CTC-550B14.10 OOSP1P1 SSX19P RP11-578F21.2 RP11-143N13.4 KRTAP13-2 CTB-14A14.1 TAAR9
RP1-229K20.9 RP4-736I12.1 RP11-424E7.3 OR10G2 FAM90A16 FCF1P4 HIGD1AP4 TFAMP2 RP11-147B8.4 AC009500.2 RP11-489C13.1 OR7E10P RP11-464I4.1 CTC-499B15.1 MORF4L1P6 IGLVI-56 OR3A5P RAB11AP1 AC009892.5 XXYAC-YR12DB5.1 AC090954.5 RP11-210L7.1 RP11-25P11.2 SOCS5P1 TRBV6-3
RP11-182E14.1 CTD-2576D5.2 ARAFP1 IGLV3-15 FAM90A9 RP11-170L3.2 MTND4P18 FTLP4 IGLVIV-65 MTCO2P4 RP1-197O17.3 RP11-382F24.1 AB019438.66 ABC12-47043100G14.2 ABC8-43014700C16.1 ABC9-43961700F1.1 ABHD17AP7 AC004386.3 AC005040.3 AC005042.1 AC005176.3 AC005626.3 AC005794.1 AC006070.12 AC006133.3
AC006335.10 AC006445.1 AC006499.9 AC007064.29 AC007136.1 AC007322.3 AC007322.5 AC007967.2 AC008622.1 AC008641.1 AC008746.10 AC008984.5 AC008984.6 AC009121.1 AC009237.13 LINC03052 AC009237.6 AC009480.4 AC009491.1 AC009518.3 AC009892.2 AC009969.1 AC010086.5 AC010141.1 AC010141.6
AC010141.8 AC010154.2 AC010518.2 AC010518.3 AC011380.1 AC012363.1 AC015818.6 AC016734.1 AC018902.1 AC019185.3 AC022210.1 AC023274.4 AC026449.1 AC037482.2 AC055866.1 AC063956.1 AC063956.2 AC069499.1 AC073130.2 AC078974.2 AC079150.2 AC083939.1 AC087651.1 AC090955.5 AC091304.1
AC092580.2 AC092628.3 AC096649.1 AC097463.1 AC097463.2 AC098784.1 AC103563.5 AC104581.1 AC105009.1 AC106883.1 AC107399.1 AC113618.2 AC114755.2 AC114973.1 AC133104.2 AC134915.1 AC135999.2 AC136352.1 AC136616.3 AC137675.1 AC151960.1 ADAM20P2 ADAM20P3 AE000660.21 AF196972.10
AF213884.1 AGPAT5P1 AL031601.4 AL049872.1 AL135842.1 AL138751.1 AL158839.1 AL162426.1 AL356135.1 AP000350.7 AP000350.8 AP000362.1 AP000457.2 AP000648.3 AP000705.6 AP000859.4 AP000860.2 AP000949.1 AP001506.1 AP001888.1 AP006288.1 ARAFP2 ARL2BPP10 ATP5F1EP1 AZU1P1
B4GALNT2P1 BECN1P2 BMP6P1 BPY2 BPY2B BPY2C BRK1P2 BTBD7P2 BTG4P1 C2orf69P3 C2orf69P4 CCND3P2 CDY11P CDY12P CDY13P CDY15P CDY17P CDY1B CDY20P CDY2B CDY8P CEND1P1 CFTRP2 CH17-184J24.2 CH17-184J24.3
